biliberdin reductase (NADH) activity
Rattus norvegicus, Gene Ontology annotations

Catalysis of the reaction: bilirubin IXalpha + NAD+ = biliverdin IXalpha + NADH+ H+.

Identifier: GO:0106276
Synonyms: biliberdin reductase (NAD+) activity
Parent terms: is a biliverdin reductase [NAD(P)H] activity
Aspect: molecular function
Evidence codes: EXP inferred from experiment; IDA direct assay; IEA electronic annotation; ISO sequence orthology

Genes annotated directly (1):
- Blvra (biliverdin reductase A): enables, EXP PMID:1371282; IDA PMID:8020496; IEA; ISO
